Organism: Mus musculus
Source: TFLink, small-scale evidence

Targets (16):
- Ccnd1 (cyclin D1): chromatin immunoprecipitation assay, inferred by curator [GTRD, TRRUST]; PMID 29087512, 27924024, 16368887
- Csnk2a1 (casein kinase 2, alpha 1 polypeptide): inferred by curator [TRED]; PMID 17202159
- Epb42 (erythrocyte membrane protein band 4.2): chromatin immunoprecipitation assay, inferred by curator [GTRD, TRED, TRRUST]; PMID 16800816, 15930267, 10395794, 27924024, 17202159, 29087512
- Erg (ETS transcription factor): chromatin immunoprecipitation assay, inferred by curator [GTRD, TRRUST]; PMID 27924024, 29087512, 21536859
- Kcnh2 (potassium voltage-gated channel, subfamily H (eag-related), member 2): inferred by curator [TRRUST]; PMID 29087512, 21536859
- Kdr (kinase insert domain protein receptor): chromatin immunoprecipitation assay, inferred by curator [GTRD, TRED]; PMID 27924024, 17202159
- Kit (Kit proto-oncogene receptor tyrosine kinase): chromatin immunoprecipitation assay, inferred by curator [GTRD, TRRUST]; PMID 29087512, 27924024, 12239153
- Lmo2 (LIM domain only 2): chromatin immunoprecipitation assay, inferred by curator [GTRD, TRED]; PMID 27924024, 17202159
- Myog (myogenin): inferred by curator [TRRUST]; PMID 29087512, 22773876
- Pdzk1ip1 (PDZK1 interacting protein 1): chromatin immunoprecipitation assay, inferred by curator [GTRD, TRRUST]; PMID 29087512, 27924024, 23319051
- Rnf41 (ring finger protein 41): chromatin immunoprecipitation assay, inferred by curator [GTRD, TRED]; PMID 27924024, 17202159
- Runx1 (runt related transcription factor 1): inferred by curator [TRRUST]; PMID 17823307, 29087512
- Smad6 (SMAD family member 6): chromatin immunoprecipitation assay, inferred by curator [GTRD, TRRUST]; PMID 29087512, 21576367, 27924024
- Tcf3 (transcription factor 3): chromatin immunoprecipitation assay, inferred by curator [GTRD, TRRUST]; PMID 16778172, 29087512, 27924024
- Tcf7l1 (transcription factor 7 like 1 (T cell specific, HMG box)): inferred by curator [TRRUST]; PMID 16778172, 29087512
- Tfdp2 (transcription factor Dp 2): inferred by curator [TRRUST]; PMID 29087512, 24607859

Transcription factor: Tal1 (T cell acute lymphocytic leukemia 1)
